Transcription factor: ZBTB41 (zinc finger and BTB domain containing 41)
Species: Homo sapiens
Database: ChEA3 tissue library, circulatory
Content: genes co-expressed with the factor in samples of this tissue

Co-expressed genes (300):
RUFY3, DMXL1, ZNF25, FER, BLTP3B, POLK, SH3YL1, FRS2, AKAP11, PPP1R12A, SLC25A46, PJA2, HCFC2, IGIP, ZDHHC17, USP33, ACAP2, OXR1, MINDY2, BEND6, TRIM23, ZNF441, FBXL4, ERCC6L2, BTAF1,
LMBRD2, ZNF470, IFT80, PTAR1, MICU3, SNX13, PURA, DYRK2, NF1, MLH3, ARHGAP12, BLTP1, ZNF148, NEK1, ZNF780A, NCOA2, RNF217, CPLANE1, TENT5A, MYO9A, TAOK1, SLC2A13, RNASEL, SERINC1, PRDM5,
METTL15, BMPR1A, LNPK, NPHP3, LRRC58, TBL1XR1, FBXL3, NBEAL1, WDR7, GK5, OSBPL8, KDM4C, MIA3, RAB11FIP2, TBC1D32, DTWD1, HELZ, MON2, ERBIN, TRPC1, TMEM106B, TBC1D12, IBTK, UBR2, CFAP97,
PPM1A, ZNF12, RP11-274B21.1, UGGT2, CHD9, UBE3A, DCAF17, PUS7L, TBC1D23, ZNF160, SPG11, PRKG1, DNAJB14, MKLN1, SP3, ABCA1, SLC35A3, USP34, ZNF264, CEP350, PCNX1, USP45, KCNT2, PRICKLE2, ZNF528,
LNPEP, SOCS5, MDFIC, STXBP5, BRWD1, ZHX1, ARHGAP42, NOTCH2NLA, ZNF615, DOCK11, PHF3, APPL1, ZMYM6, ZNF558, PPIP5K2, GPATCH2L, DZIP3, SSPN, MAN1A1, LTN1, IL1RAP, MED13, ZNF548, SLC2A5, SPAG9,
ZNF626, ZNF44, TRIM2, CCDC144BP, CCDC91, GFPT1, ZNF605, SLC35F5, DSE, TUT7, DYNC2H1, SPEF2, TTC39B, BCLAF3, DOP1A, TTC14, UEVLD, NHLRC3, VPS13B, FBXO25, MAGI2, TUBE1, STK3, XRN1, LONRF1,
TRIM33, NR3C1, CHIC1, VCPIP1, NUFIP2, CAPN7, PIKFYVE, STAM2, TASOR, CREBL2, TBCK, KLHL15, DICER1, VPS54, SLC60A2, SPOPL, ZFYVE16, CREB1, DCUN1D4, CHM, EDEM3, SPRED1, ATXN1, VCAN, MBD5,
MTX3, NEK4, ANGPTL1, RELCH, SETX, HECTD2, ZNF638, CLOCK, FBXO3, KCNE4, ZNF37A, ALMS1, S100PBP, SYNE1, MAML2, LYST, ZBTB11, PEX1, SLC25A36, NCOA3, SOCS6, TRIQK, NAB1, ZNF788P, ZNF841,
FAM151B, PTEN, THAP6, PYGO1, TEX9, WDR5B, EBF1, CNST, TET1, XIAP, TMOD2, SECISBP2L, PSD3, ZNF280D, EPS8, ATG2B, ZNF224, ZNF654, NBPF1, TRPM7, HACE1, CNTLN, ZNF717, DGKI, WHAMMP2,
ZNF655, RLIM, GOLGB1, SNAPC3, SAMD8, MAN1A2, PIK3CA, HERC4, TULP4, APPBP2, CRYBG3, JMY, ARID2, RGS17, PDGFRA, YAP1, RBAK, PIK3C3, ZNF780B, SHPRH, RLF, HYCC1, TRPS1, ZNF233, MAP9,
MYSM1, ZBTB1, KCTD18, SMAD4, ZNF417, CHP2, JAK2, ANGEL2, ESYT2, C1GALT1, SETD7, EFHC1, RAB3GAP2, ZKSCAN8, SCAMP1, SMAD5, PDXDC2P, TTC3, DDHD1, PRDX3P4, ZFP30, EVI5, KMT2C, ZNF197, DDR2,
ZBTB37, AHR, TSNAX, CLIP4, CC2D2A, APLF, EDRF1, AUH, DST, ZNF471, TMEM167A, REV3L, ZNF248, GLS, KANSL1L, ZNF439, CCDC144A, ANKRD26, WDR89, MIB1, CCDC122, CAPS2, CCDC148, SMIM14, ZNF667
